GO term: histamine uptake
Species: Drosophila melanogaster
Database: Gene Ontology annotations
Description: The directed movement of histamine into a cell, typically presynaptic neurons or glial cells. Histamine is a physiologically active amine, found in plant and animal tissue and released from mast cells as part of an allergic reaction in humans.
Identifier: GO:0051615
Synonyms: histamine import
Parent terms: is a neurotransmitter uptake; is a histamine transport
Aspect: biological process
Evidence codes: IDA direct assay; IGI genetic interaction

Genes annotated directly (2):
- HisT (Histamine transporter): involved in, IDA (occurs in FBbt:00100513) PMID:36288320
- w (white): involved in, IGI with e PMID:18931318; IGI with t PMID:18931318
